Organism: Homo sapiens
Source: miEAA, NPInter mature

microRNAs (17):
hsa-miR-3137 hsa-miR-20a-3p hsa-miR-33a-3p hsa-miR-548t-5p hsa-miR-616-3p hsa-miR-3074-3p hsa-miR-33b-3p hsa-miR-99a-3p hsa-miR-504-5p hsa-miR-99b-3p hsa-miR-373-3p hsa-miR-621 hsa-miR-551b-3p hsa-miR-205-3p hsa-miR-484 hsa-miR-3155a hsa-miR-520a-3p

microRNA set: TMEM56
